Voltage-gated potassium channel Kv1.8 (KCNA10)
Therapeutic Target Database, literature-reported target

Gene: KCNA10
Synonyms: Voltage-gated potassium channel subunit Kv1.8; Potassium voltage-gated channel subfamily A member 10
Class: Voltage-gated ion channel
Function: Mediates voltage-dependent potassium ion permeability of excitable membranes. Assuming opened or closed conformations in response to the voltage difference across the membrane, the protein forms a potassium-selective channel through which potassium ions may pass in accordance with their electrochemical gradient. The channel activity is up-regulated by cAMP.

Drugs by highest clinical status
Investigative: [14C]TEA (blocker (channel blocker))
